Cell type: Mesenchymal stem cell, Muscle
Species: Mus musculus
Database: CellMarker 2.0
Cell Ontology: CL:0000134
Papers: Human and rat skeletal muscle single-nuclei multi-omic integrative analyses nominate causal cell types, regulatory elements, and SNPs for complex traits. Genome research 2021 (PMID 34815310)
Tissue: Muscle
Condition: normal

Marker genes (1):
- Pdgfra (platelet derived growth factor receptor, alpha polypeptide): experiment (PMID 34815310)
